# body muscle dystrophy

Organism: Caenorhabditis elegans
Source: WormBase phenotype annotations

Progressive degeneration of muscle along the body wall.

Genes whose perturbation gives this phenotype (20):
- bar-1 (Beta-catenin/armadillo-related protein 1): (RNAi) WBPaper00036044
- mtm-3 (Phosphatidylinositol-3,5-bisphosphate 3-phosphatase MTMR3): (RNAi) WBPaper00041695
- lin-18 (Inactive tyrosine-protein kinase RYK): (RNAi) WBPaper00036044
- W10C8.17 (ncRNA): (RNAi) WBPaper00036044
- dsh-1 (DiSHevelled related): (RNAi) WBPaper00036044
- pop-1 (Protein pop-1): (RNAi) WBPaper00036044
- cst-1 (Serine/threonine-protein kinase cst-1 37kDa subunit): (RNAi) WBPaper00027662
- pat-11: (allele) WBPaper00001894
- gdi-1 (Rab GDP dissociation inhibitor): (RNAi) WBPaper00036293
- lin-17 (Frizzled-4): (RNAi) WBPaper00036044
- pry-1 (Axin-like protein pry-1): (RNAi) WBPaper00036044
- pat-12 (Protein pat-12): (allele) WBPaper00001894
- cst-2 (Serine/threonine-protein kinase cst-1): (RNAi) WBPaper00027662
- mom-1 (Protein-serine O-palmitoleoyltransferase porcupine): (RNAi) WBPaper00036044
- cwn-2 (Protein Wnt-2): (RNAi) WBPaper00036044
- kin-19 (Casein kinase I isoform alpha): (RNAi) WBPaper00036044
- lit-1 (Serine/threonine kinase NLK): (RNAi) WBPaper00036044
- axl-1 (Axin-like protein 1): (RNAi) WBPaper00036044
- egl-20 (Protein Wnt): (RNAi) WBPaper00036044
- dsh-2 (DiSHevelled related): (RNAi) WBPaper00036044

Identifier: WBPhenotype:0000550
Parent terms: is a muscle dystrophy; is a body behavior variant
